# HOXD1 (homeobox D1)

Organism: Homo sapiens
Source: ChEA3 tissue library, endocrine glands
Content: genes co-expressed with the factor in samples of this tissue

Co-expressed genes (300):
SMIM24, RP11-651J20.1, HCG4B, FAM43A, OR4N3P, IGFN1, C1orf115, IL20, RP11-81B23.1, OR4N4, RP11-983G14.5, LONRF2P1, AC171558.1, RP11-299H22.4, GADD45B, RNF183, AC091813.2, AC073109.2, RP11-294C11.11, CEBPB, RP11-69H14.9, RP11-299H22.3, SGCZ, RP11-618P13.1, GOLGA2P11,
H1-6, ALX1, C11orf87, RP11-294C11.8, CTD-2287O16.3, RP11-294C11.3, RP11-983G14.2, RP11-697E23.1, FOLR3, GPR150, OR2H2, OR4H6P, AC171558.2, RP11-294C11.7, ARL14EPL, MMP3, KLHL21, CSN2, DEFB1, SPANXB1, RNASEH1P1, NLRP10, RFPL4A, RP11-294C11.1, MAGEB1,
RP11-95M15.2, RNF103, ST13P12, CEACAMP8, OR4Q1P, RMND5A, DCSTAMP, RPL7P18, DUSP4, LINC00431, CARD18, OR4F15, TMPRSS11F, NR1D1, GNPDA1, MCTP1, VENTXP5, RP11-200A13.1, OACYLP, FOXC2, POTEM, IL13RA2, COLEC10, SPRY4, CRY1,
MAGEC3, RP5-1049G16.4, PDE7B, CCDC144NL, POU3F1, NIPAL4, KRT34, CTD-2501B8.1, TMCC1P1, ARMCX3, PRPF19P1, IRS2, CSN1S1, CPA4, HAUS6P2, ZNF299P, AC171558.3, PSMB3P2, ZNF280A, RP11-669M2.2, RP11-294C11.9, ZNF648, HEXA, CSF2, RP11-193H5.2,
ACTR3BP4, RP11-341G5.2, MSANTD2P1, TARDBPP1, TFF2, CEACAMP10, ZNF519P3, SYNDIG1L, CASP5, KLK5, CCT5P1, PRNP, RPS19P6, MYCT1, PTPRR, RRAGC, CTD-2010I16.1, SPANXC, ANKRD33, SETP6, CLDN14, OR11J2P, TNRC18P1, S1PR3, FOXL1,
NAA11, SPANXD, ZNF296, TPD52L3, PLA2G2E, BCLAF1P1, PLPP4, CTD-2026D23.1, MAPKAPK5P1, OR11J5P, LITAF, BAIAP2, LVRN, MYEOV, CEACAMP6, NCOA3, CTD-2083E4.5, CAMK2N1, UBE2V1P12, AMTN, TP53TG5, RP11-31H15.2, ZNF335, DKK3, RP11-78F17.3,
RP11-955H22.4, BMS1P13, NF1P7, CSN3, MAFG, PER3, FKBP15, LHX1, MAT2A, ADORA2B, TEKT4, CENPIP1, CBLIF, AC093616.4, RP11-294C11.10, AC009303.3, RPS8P10, PYDC2, IL12A, SERTAD2, SLC6A15, MMP1, KLF7, ZBTB43, NGF,
NUDT11, SDC4, DOK5, STATH, PSG11, ITPRIP, DDX43P1, RP11-472E5.3, AC139712.2, CEP295NL, CASP1, RP11-288C17.1, TMEM278, PALM2AKAP2, CYP4A22, PATL1, STX3, GABRQ, ANKRD30BP1, CTAG2, AC007325.2, AC073135.3, RPL18AP3, TENT4A, POGLUT2P1,
RNF103-CHMP3, SYS1, OR4F17, ZNF263, PSG6, RND3, EPG5, CTD-2533G20.1, SQSTM1, SYT14P1, OR7E100P, SOCS1, OR11H3P, CBX4, ERFE, CNNM4, RAB3B, HBEGF, CYCSP38, DKK1, NR1D2, CDK5R1, PRRG1, TSC22D2, SNX19P2,
POLR2MP1, NF1P6, PSG3, MRGPRE, TNFSF9, ARMCX6, HIVEP1, BHLHE41, OR4F14P, RPS3P2, MPP3, HNRNPA3P9, ZNF137P, AC005336.4, RP11-735A19.3, BACH1, GULP1, SERPINB7, KDSR, RP11-1081M5.3, ZKSCAN7P1, ANO3, NEU4, PABPC1P7, VASN,
ULBP2, MMP13, NBPF21P, RPSAP52, TRIML2, AC023347.2, TRIML1, SPMIP9, IER5, EPS8, MAPK6P2, SNX18P4, OR56A3, RP11-781M16.1, CDH13, PHF2P2, VAMP1, AC254560.1, PRODH, CYP4F11, TIMP2, UNC5D, ZDHHC20P4, RP6-99M1.1, MAGEB2,
CREBRF, RP11-644F5.15, KIR2DS1, AC004231.7, XAGE1B, TPP1, TMED7-TICAM2, RARG, PGGHG, RP1-92C4.1, DNMT3B, JPH1, PSG7, IFITM5, RUNX1, PNPLA2, UBTD2, KLF7P1, ANKRD30A, NAP1L4P1, SNAI1, TACSTD2, BASP1, ANGPTL2, RP11-32B5.2
